lower jaw tooth enamel organ
Mus musculus, Alliance of Genome Resources curated wild-type expression

Identifier: EMAPA:32875
Parent terms: is a enamel organ; part of lower jaw tooth epithelium
Child terms with annotated genes: lower jaw incisor enamel organ (36); lower jaw molar enamel organ (115)
Aspect: anatomical structure

Genes expressed here (4):
- Dhrs3 (dehydrogenase/reductase 3): (TS26, RNA in situ) PMID:9853961
- Shh (sonic hedgehog signaling molecule): (TS22, RNA in situ) PMID:9655803
- Dlx2 (distal-less homeobox 2): (TS23, immunohistochemistry) PMID:7554927
- Runx1 (runt related transcription factor 1): (TS26, RNA in situ) PMID:14516670

Further genes annotated to more specific terms (133):
- Acp5 (acid phosphatase 5, tartrate resistant)
- Agrn (agrin)
- Alcam (activated leukocyte cell adhesion molecule)
- Alpl (alkaline phosphatase, liver/bone/kidney)
- Amelx (amelogenin, X-linked)
- Apcdd1 (adenomatosis polyposis coli down-regulated 1)
- Axin2 (axin 2)
- Bcl11b (B cell leukemia/lymphoma 11B)
- Becn1 (beclin 1, autophagy related)
- Bmp2 (bone morphogenetic protein 2)
- Bmp4 (bone morphogenetic protein 4)
- Bmp7 (bone morphogenetic protein 7)
- Bmpr1a (bone morphogenetic protein receptor, type 1A)
- Bmpr1b (bone morphogenetic protein receptor, type 1B)
- Bmpr2 (bone morphogenetic protein receptor type 2)
- Bnc2 (basonuclin zinc finger protein 2)
- Brd9 (bromodomain containing 9)
- Bsg (basigin)
- Cav1 (caveolin 1, caveolae protein)
- Ccn2 (cellular communication network factor 2)
- Cdh1 (cadherin 1)
- Cdh3 (cadherin 3)
- Cdkn1a (cyclin dependent kinase inhibitor 1A)
- Cldn1 (claudin 1)
- Cldn4 (claudin 4)
- Col18a1 (collagen, type XVIII, alpha 1)
- Col4a1 (collagen, type IV, alpha 1)
- Col4a2 (collagen, type IV, alpha 2)
- Col4a5 (collagen, type IV, alpha 5)
- Col4a6 (collagen, type IV, alpha 6)
- Cpne7 (copine VII)
- Ctnnb1 (catenin beta 1)
- Dab1 (disabled 1)
- Dact2 (dishevelled-binding antagonist of beta-catenin 2)
- Dkk3 (dickkopf WNT signaling pathway inhibitor 3)
- Dlx3 (distal-less homeobox 3)
- Dmp1 (dentin matrix protein 1)
- Dnaja1 (DnaJ heat shock protein family (Hsp40) member A1)
- Dspp (dentin sialophosphoprotein)
- Eda (ectodysplasin-A)
- Edar (ectodysplasin-A receptor)
- Egfl6 (EGF-like-domain, multiple 6)
- Epas1 (endothelial PAS domain protein 1)
- Fam20c (FAM20C, golgi associated secretory pathway kinase)
- Fgf4 (fibroblast growth factor 4)
- Fgfr2 (fibroblast growth factor receptor 2)
- Fras1 (Fraser extracellular matrix complex subunit 1)
- Frem1 (Fras1 related extracellular matrix protein 1)
- Fxn (frataxin)
- Gnrh1 (gonadotropin releasing hormone 1)
- Hey1 (hairy/enhancer-of-split related with YRPW motif 1)
- Hey2 (hairy/enhancer-of-split related with YRPW motif 2)
- Hif1a (hypoxia inducible factor 1, alpha subunit)
- Hsp90aa1 (heat shock protein 90, alpha (cytosolic), class A member 1)
- Hspa8 (heat shock protein family A (Hsp70) member 8)
- Hspg2 (perlecan (heparan sulfate proteoglycan 2))
- Irx1 (Iroquois homeobox 1)
- Itgb5 (integrin beta 5)
- Jup (junction plakoglobin)
- Kdr (kinase insert domain protein receptor)
- Klf4 (Kruppel-like transcription factor 4 (gut))
- Lama2 (laminin, alpha 2)
- Lama3 (laminin, alpha 3)
- Lama5 (laminin, alpha 5)
- Lamb1 (laminin B1)
- Lamb2 (laminin, beta 2)
- Lamb3 (laminin, beta 3)
- Lamc1 (laminin, gamma 1)
- Lamc3 (laminin gamma 3)
- Lef1 (lymphoid enhancer binding factor 1)
- Lin28a (lin-28 homolog A)
- Lin28b (lin-28 homolog B)
- Map1lc3a (microtubule-associated protein 1 light chain 3 alpha)
- Mdk (midkine)
- Mki67 (antigen identified by monoclonal antibody Ki 67)
- Msx2 (msh homeobox 2)
- mt-Atp6 (ATP synthase 6, mitochondrial)
- Myc (Myc proto-oncogene, bHLH transcription factor)
- Nid1 (nidogen 1)
- Nid2 (nidogen 2)
- Npnt (nephronectin)
- Ntn1 (netrin 1)
- Ntn4 (netrin 4)
- Nucleolin (nucleolin multifunctional protein)
- Papln (papilin, proteoglycan-like sulfated glycoprotein)
- Pcdhga12 (protocadherin gamma subfamily A, 12)
- Pcna (proliferating cell nuclear antigen)
- Pcp4 (Purkinje cell protein 4)
- Pdgfra (platelet derived growth factor receptor, alpha polypeptide)
- Pdgfrb (platelet derived growth factor receptor, beta polypeptide)
- Pdlim7 (PDZ and LIM domain 7)
- Pgk1 (phosphoglycerate kinase 1)
- Pitx2 (paired-like homeodomain transcription factor 2)
- Pkp1 (plakophilin 1)
- Prnp (prion protein)
- Rell2 (RELT-like 2)
- Reln (reelin)
- Rpl21 (ribosomal protein L21)
- Sack1h (scaffolding CK1 anchoring protein H)
- Satb2 (special AT-rich sequence binding protein 2)
- Sdc1 (syndecan 1)
- Sdc2 (syndecan 2)
- Sdc3 (syndecan 3)
- Set (SET nuclear proto-oncogene)
- Slc20a1 (solute carrier family 20, member 1)
- Slc2a1 (solute carrier family 2 (facilitated glucose transporter), member 1)
- Slc2a2 (solute carrier family 2 (facilitated glucose transporter), member 2)
- Slc34a2 (solute carrier family 34 (sodium phosphate), member 2)
- Slit1 (slit guidance ligand 1)
- Smoc1 (SPARC related modular calcium binding 1)
- Smoc2 (SPARC related modular calcium binding 2)
- Sox2 (SRY (sex determining region Y)-box 2)
- Sulf1 (sulfatase 1)
- Tjp1 (tight junction protein 1)
- Tjp2 (tight junction protein 2)
- Tmsb10 (thymosin beta 10)
- Tmsb4x (thymosin, beta 4, X chromosome)
- Tnfrsf19 (tumor necrosis factor receptor superfamily, member 19)
- Tor1aip2 (torsin A interacting protein 2)
- Traf1 (TNF receptor-associated factor 1)
- Traf2 (TNF receptor-associated factor 2)
- Traf3 (TNF receptor-associated factor 3)
- Traf4 (TNF receptor associated factor 4)
- Traf6 (TNF receptor-associated factor 6)
- Tuft1 (tuftelin 1)
- Vwa1 (von Willebrand factor A domain containing 1)
- Vwc2 (von Willebrand factor C domain containing 2)
- Wnt10a (WNT family member 10A)
- Wnt10b (WNT family member 10B)
- Wnt3a (WNT family member 3A)
- Wnt4 (WNT family member 4)
- Wnt6 (WNT family member 6)
- Wnt7a (WNT family member 7A)
